Disease: pontocerebellar hypoplasia type 10
Species: Homo sapiens
Database: Rat Genome Database disease ontology annotations
Description: A pontocerebellar hypoplasia that is characterized by severe developmental delays, progressive microcephaly, spasticity and seizure, has material basis in autosomal recessive inheritance of mutation in the CLP1 gene.
Identifier: DOID:0060279
Synonyms: PCH10
Parent terms: is a pontocerebellar hypoplasia
Evidence codes: IAGP association of genotype and phenotype; ISS sequence or structural similarity

Genes annotated directly (1):
- CLP1 (cleavage factor polyribonucleotide kinase subunit 1): IAGP from ClinVar; IAGP from OMIM; IAGP from ClinVar PMID:25741868; 2 more
